Organism: Xenopus tropicalis
Source: Gene Ontology annotations
Aspect: biological process
Evidence codes: IBA biological aspect of ancestor; IEA electronic annotation

Genes annotated directly (1):
- LOC100485534 (probable beta-D-xylosidase 5): acts upstream of or within, IEA | involved in, IBA

GO term: xylan catabolic process
The chemical reactions and pathways resulting in the breakdown of xylan, a polymer containing a beta-1,4-linked D-xylose backbone.
Identifier: GO:0045493
Synonyms: xylan breakdown; xylan catabolism; xylan degradation
Parent terms: is a xylan metabolic process; is a hemicellulose catabolic process
